pexophagy
Danio rerio, Gene Ontology annotations

The selective autophagy process in which a peroxisome is degraded by macroautophagy.

Identifier: GO:0000425
Synonyms: macropexophagy
Parent terms: is a macroautophagy; is a autophagy of peroxisome
Aspect: biological process
Evidence codes: IBA biological aspect of ancestor; IEA electronic annotation; ISS sequence or structural similarity

Genes annotated directly (5):
- acbd5a (acyl-CoA binding domain containing 5a): involved in, IEA
- pex2 (peroxisomal biogenesis factor 2): involved in, ISS
- wdr45 (WD repeat domain 45): involved in, IBA
- wdr45b (WD repeat domain 45B): involved in, IBA
- wipi2 (WD repeat domain, phosphoinositide interacting 2): involved in, IBA
